Relations of Saccharomyces cerevisiae MRPL44 in curated interaction databases, through Pathway Commons

MRPL44 interacts with GPT2 (IntAct) [PMID 16429126]; MRM1 (IntAct) [PMID 16429126]; MRPL1 (IntAct) [PMID 16429126]; MRPL10 (IntAct/BioGRID) [PMID 11805826, 16429126]; MRPL13 (IntAct) [PMID 16429126]; MRPL15 (IntAct) [PMID 16429126]; MRPL16 (IntAct) [PMID 16429126]; MRPL17 (IntAct) [PMID 16429126]; MRPL20 (IntAct) [PMID 16429126]; MRPL22 (IntAct) [PMID 16429126]; MRPL23 (IntAct) [PMID 16429126]; MRPL24 (IntAct) [PMID 16429126]; MRPL27 (IntAct) [PMID 16429126]; MRPL28 (IntAct) [PMID 16429126]; MRPL3 (IntAct) [PMID 16429126]; MRPL35 (IntAct) [PMID 16429126]; MRPL36 (IntAct) [PMID 16429126]; MRPL39 (IntAct) [PMID 16429126]; MRPL4 (IntAct) [PMID 16429126]; MRPL51 (IntAct) [PMID 16429126]; MRPL9 (IntAct/BioGRID) [PMID 11805826, 16429126]; NAB2 (BioGRID) [PMID 19840948]; SHQ1 (IntAct) [PMID 16429126]; SLF1 (BioGRID) [PMID 22271760]; UTP20 (IntAct) [PMID 16429126].
MRPL44 is in a complex with MRPL1 (IntAct) [PMID 14681455, 25609543, 28154081]; MRPL10 (IntAct) [PMID 14681455, 25609543, 28154081]; MRPL11 (IntAct) [PMID 14681455, 25609543, 28154081]; MRPL13 (IntAct) [PMID 14681455, 25609543, 28154081]; MRPL15 (IntAct) [PMID 14681455, 25609543, 28154081]; MRPL16 (IntAct) [PMID 14681455, 25609543, 28154081]; MRPL17 (IntAct) [PMID 14681455, 25609543, 28154081]; MRPL19 (IntAct) [PMID 14681455, 25609543, 28154081]; MRPL20 (IntAct) [PMID 14681455, 25609543, 28154081]; MRPL22 (IntAct) [PMID 14681455, 25609543, 28154081]; MRPL23 (IntAct) [PMID 14681455, 25609543, 28154081]; MRPL24 (IntAct) [PMID 14681455, 25609543, 28154081]; MRPL27 (IntAct) [PMID 14681455, 25609543, 28154081]; MRPL28 (IntAct) [PMID 14681455, 25609543, 28154081]; MRPL3 (IntAct) [PMID 14681455, 25609543, 28154081]; MRPL32 (IntAct) [PMID 14681455, 25609543, 28154081]; MRPL33 (IntAct) [PMID 14681455, 25609543, 28154081]; MRPL35 (IntAct) [PMID 14681455, 25609543, 28154081]; MRPL36 (IntAct) [PMID 14681455, 25609543, 28154081]; MRPL37 (IntAct) [PMID 14681455, 25609543, 28154081]; MRPL38 (IntAct) [PMID 14681455, 25609543, 28154081]; MRPL39 (IntAct) [PMID 14681455, 25609543, 28154081]; MRPL4 (IntAct) [PMID 14681455, 25609543, 28154081]; MRPL40 (IntAct) [PMID 14681455, 25609543, 28154081]; MRPL49 (IntAct) [PMID 14681455, 25609543, 28154081].
MRPL44 is in a complex with MRPL50 (IntAct) [PMID 14681455, 25609543, 28154081]; MRPL51 (IntAct) [PMID 14681455, 25609543, 28154081]; MRPL9 (IntAct) [PMID 14681455, 25609543, 28154081].